# FOXD4L6 (forkhead box D4 like 6)

Organism: Homo sapiens
Source: ChEA3 tissue library, breast
Content: genes co-expressed with the factor in samples of this tissue

Co-expressed genes (300):
CCT4P1, CTC-498M16.3, RP11-123J14.1, HMGB1P46, PHKBP2, RP3-419C19.2, RP11-15D14.2, RP11-511B23.4, GAPDHP24, PGAM3P, RP11-536C10.21, SETP7, RP11-529G21.3, RP4-590F24.1, NXPE2P1, RPL36P19, RP11-758G22.2, OR5B17, RPS27P14, RPL36AP55, RPS15AP27, RP11-252O18.3, RP5-1166A24.1, SMARCE1P6, BMS1P9,
SCGB1D1, AC009506.2, MESTP1, HNRNPA3P14, RP11-486O13.3, RPL31P12, OR7E16P, RP11-46B11.2, AC073410.1, CH507-42P11.1, CT45A7, GS1-115G20.2, RP11-757F18.3, OR7E31P, RPS27AP2, EIF4EBP1P1, BP-2171C21.6, TMEM252, EBAG9P1, FOXR2, PCDHA14, PPP1R14BP2, ZNF839P1, AGAP14P, RP11-486G15.1,
GTF2IP9, AC005822.1, SLC4A11, CSNK1A1L, MTCYBP23, GUCA1B, AC005307.3, EIF3LP2, AC012065.5, RP11-321A17.3, AC138517.4, GOLGA8O, AC133551.1, RP3-423B22.5, RP11-351I21.7, GAPDHP76, FBXW11P1, RP11-120B7.1, ADCK1, RPSAP43, AP004290.1, PNMA3, RANP8, RP11-293F5.8, DTX4,
H2AP, IGHV3-38, AC055733.1, KRT8P15, KRT18P5, ZNF816-ZNF321P, DUX4L9, SUGT1P1, PIWIL4, KRT18P21, RP1-47A17.1, SNHG28, PLA2G12AP1, TMX2-CTNND1, MAPK10, RPS3AP6, C3orf80, KRT18P48, KCNN4, CTA-313A17.3, RP11-216N14.7, CTD-2299E8.1, GJA9, RP11-136C24.3, RP11-428L21.2,
AC011530.4, HMGN1P24, ZNF679, LRRC66, NAP1L4P1, MAFIP, CH17-260O16.1, CTD-3162L10.5, NRG3, RP11-215A21.2, COX20, CTD-2158P22.1, RP11-190G13.4, THAP12P1, RP11-488L18.3, RPL12P13, HSPE1P4, RP11-8H2.1, HMGA1P8, GDI2P2, RP11-346C16.2, RANP6, CTD-3105H18.16, AGAP13P, LENG9,
GALNT13, MMP23B, UPF3AP1, RYKP1, ATP6V1G2, RP11-274B21.13, RP11-214K3.25, OR7E116P, GLRA1, RP11-257K9.8, RP5-875O13.6, NUTM2E, CCDC39, RP11-715J22.1, THAP12P7, ITPRID1, TAS2R5, TMEM81, SMYD4, AC112229.1, RP11-466F5.3, RAC1P4, RP11-1217F2.1, RP11-261C10.7, DCLK2,
SPMAP2L, RPL5P18, AC007163.1, PPOX, STPG4, C16orf82, ARL16, KRT18P61, ADAM5, TTC31, MTCO2P22, RPL12P33, RP11-187C18.4, RP11-894J14.5, RPSAP15, FAM3D, RPL29P30, ZNRF2P2, RPL5P24, YWHAZP6, GDPD1, ABCD1P2, PSG2, ZG16B, KDM4C,
LIPN, LRRC71, FGF23, AC244489.1, DADB-127H9.10, RP3-406A7.1, HNRNPA3P10, RP11-379P1.4, CTB-75G16.1, MCHR2, RP11-561C5.4, NPIPA8, CTB-54O9.9, PAK5, PCDH9, DNAH1, DAMA-236L13.20, HSP90AB4P, BANF2, SPDYA, ZNF717, OR9G3P, KCNK7, OR5M1, DUTP4,
RPL32P34, CTD-2583A14.10, KCNJ1, SLC25A41, ZNF425, CDK4P1, MPP3, RP11-175P13.3, AC011933.2, SINHCAFP3, FNBP1P1, IL6RP1, ETFRF1, USP32P3, ZNF658, TAAR4P, CTD-2017D15.1, LELP1, SEC14L2, CTC-412M14.6, RP11-849H4.2, RP11-296A18.5, RP11-451O18.1, OR5G1P, XXYAC-YR12DB5.1,
PRAMEF29P, BX682235.1, RP11-46I8.1, HTR3D, ELF3, RP11-8L8.1, AC005008.3, COL11A2P1, GNRH1, MTCO3P46, SERPINA7P1, HMGN2P19, MUPP, ZNF767P, RP11-671E7.1, BPY2, BPY2B, BPY2C, PRPF19P1, RP13-228J13.10, APOBEC3H, RP11-627D16.2, RP11-474L11.3, GBA2, RP11-406A20.5,
ALOX12P1, POLR2KP2, PAXBP1P1, MED15P3, RPSAP23, SPDYE15, RP11-622A1.1, NDUFB4P4, CH17-296N19.1, RNPS1P1, MTND4LP21, ARHGAP30, PCDHB9, PRADC1P1, RP11-101B14.1, RP11-972P1.8, IFNA13, OSTCP2, AC000095.12, RP11-641A6.5, IGLC4, SDCCAG8, PRDM15, RP11-109E12.4, RAD51L3-RFFL,
TREML5P, ZNF335, FRMD8P1, RP1-273G13.1, NXF5, AC009487.6, RP11-555H23.1, TULP3P1, CYP2C59P, KB-288A10.19, ACTR8, RP11-331F4.1, IGHV1OR21-1, CES3, WHRN, CSRP3, BCRP9, ZFYVE27, RP11-927P21.5, IGLV3-31, FTH1P19, ADGRF5P2, ZNF34, ACTG1P17, CYP2D7
